Disease: Familial apolipoprotein C-II deficiency
Species: Homo sapiens
Database: Orphanet rare diseases and associated genes
Identifier: ORPHA:309020
Parent terms: is a Familial chylomicronemia syndrome

Associated genes (1):
- APOC2 (apolipoprotein C2): disease-causing germline mutation(s) (loss of function), PMID:24589565
